Transcription factor: Ep300 (E1A binding protein p300)
Species: Mus musculus
Database: TFLink, small-scale evidence

Targets (62):
- Aldh3a1 (aldehyde dehydrogenase family 3, subfamily A1): inferred by curator [TRRUST]; PMID 18436815, 29087512
- Axin2 (axin 2): chromatin immunoprecipitation assay, inferred by curator [GTRD, TRRUST]; PMID 29087512, 27924024, 23208497
- Bglap (bone gamma carboxyglutamate protein): inferred by curator [TRRUST]; PMID 29087512, 18410224
- Birc5 (baculoviral IAP repeat-containing 5): chromatin immunoprecipitation assay, inferred by curator [GTRD, TRRUST]; PMID 29087512, 15782138, 27924024
- Cav3 (caveolin 3): chromatin immunoprecipitation assay, inferred by curator [GTRD, TRRUST]; PMID 15199055, 29087512, 27924024
- Ccnb2 (cyclin B2): chromatin immunoprecipitation assay, inferred by curator [GTRD, TRRUST]; PMID 29087512, 27924024, 12482752
- Ccnd1 (cyclin D1): chromatin immunoprecipitation assay, inferred by curator [GTRD, TRRUST]; PMID 18472397, 29087512, 27924024, 23208497
- Cdkn1a (cyclin dependent kinase inhibitor 1A): chromatin immunoprecipitation assay, inferred by curator [GTRD, TRRUST]; PMID 21245169, 29087512, 27924024
- Chrne (cholinergic receptor, nicotinic, epsilon polypeptide): chromatin immunoprecipitation assay, inferred by curator [GTRD, TRRUST]; PMID 29087512, 17304221, 27924024
- Clock (clock circadian regulator): chromatin immunoprecipitation assay, inferred by curator [GTRD, TRRUST]; PMID 29087512, 27924024, 14645221
- Col1a2 (collagen, type I, alpha 2): chromatin immunoprecipitation assay, inferred by curator [GTRD, TRRUST]; PMID 29087512, 14520013, 27924024
- Col2a1 (collagen, type II, alpha 1): chromatin immunoprecipitation assay, inferred by curator [GTRD, TRRUST]; PMID 19828133, 29087512, 27924024
- Cpt1b (carnitine palmitoyltransferase 1b, muscle): chromatin immunoprecipitation assay, inferred by curator [GTRD, TRRUST]; PMID 15199055, 29087512, 27924024
- Creb1 (cAMP responsive element binding protein 1): chromatin immunoprecipitation assay, inferred by curator [GTRD, TRRUST]; PMID 22815486, 29087512, 27924024
- Cryab (crystallin, alpha B): chromatin immunoprecipitation assay, inferred by curator [GTRD, TRRUST]; PMID 11943779, 29087512, 27924024
- Dnmt1 (DNA methyltransferase 1): chromatin immunoprecipitation assay, inferred by curator [GTRD, TRRUST]; PMID 29087512, 27924024, 12071960
- Edn1 (endothelin 1): chromatin immunoprecipitation assay, inferred by curator [GTRD, TRRUST]; PMID 29087512, 27924024, 23208497
- F7 (coagulation factor VII): inferred by curator [TRRUST]; PMID 29087512, 19996301
- Fasn (fatty acid synthase): chromatin immunoprecipitation assay, inferred by curator [GTRD, TRRUST]; PMID 22279139, 29087512, 27924024
- Flt4 (FMS-like tyrosine kinase 4): chromatin immunoprecipitation assay, inferred by curator [GTRD, TRRUST]; PMID 23284731, 29087512, 27924024
- Fn1 (fibronectin 1): chromatin immunoprecipitation assay, inferred by curator [GTRD, TRRUST]; PMID 27924024, 29087512, 17065349
- Fos (Fos proto-oncogene, AP-1 transcription factor subunit): chromatin immunoprecipitation assay, inferred by curator [GTRD, TRRUST]; PMID 15860545, 29087512, 27924024
- Gata4 (GATA binding protein 4): chromatin immunoprecipitation assay, inferred by curator [GTRD, TRRUST]; PMID 29087512, 27924024, 25101666
- Hinfp (histone H4 transcription factor): chromatin immunoprecipitation assay, inferred by curator [GTRD, TRRUST]; PMID 17826007, 29087512, 27924024
- Hmox1 (heme oxygenase 1): chromatin immunoprecipitation assay, inferred by curator [GTRD, TRRUST]; PMID 15833736, 29087512, 27924024
- Hrh4 (histamine receptor H4): inferred by curator [TRRUST]; PMID 29087512, 12738767
- Il6 (interleukin 6): chromatin immunoprecipitation assay, inferred by curator [GTRD, TRRUST]; PMID 20351184, 10542243, 29087512, 27924024
- Irf2 (interferon regulatory factor 2): chromatin immunoprecipitation assay, inferred by curator [GTRD, TRRUST]; PMID 27924024, 29087512, 12738767
- Irs1 (insulin receptor substrate 1): inferred by curator [TRRUST]; PMID 29087512, 21774670
- Klf5 (Kruppel-like transcription factor 5): chromatin immunoprecipitation assay, inferred by curator [GTRD, TRRUST]; PMID 16102021, 29087512, 27924024
- Ldha (lactate dehydrogenase A): chromatin immunoprecipitation assay, inferred by curator [GTRD, TRRUST]; PMID 9632793, 29087512, 27924024
- Mef2c (myocyte enhancer factor 2C): chromatin immunoprecipitation assay, inferred by curator [GTRD, TRRUST]; PMID 24750843, 29087512, 27924024
- Mmp2 (matrix metallopeptidase 2): chromatin immunoprecipitation assay, inferred by curator [GTRD, TRRUST]; PMID 29087512, 27924024, 23208497
- Mmp9 (matrix metallopeptidase 9): chromatin immunoprecipitation assay, inferred by curator [GTRD, TRRUST]; PMID 20534877, 29087512, 27924024
- mt-Co2 (cytochrome c oxidase II, mitochondrial): chromatin immunoprecipitation assay, inferred by curator [GTRD, TRRUST]; PMID 21436263, 29087512, 27924024
- Mt1 (metallothionein 1): chromatin immunoprecipitation assay, inferred by curator [GTRD, TRRUST]; PMID 21467744, 29087512, 27924024
- Myb (Myb proto-oncogene, transcription factor): chromatin immunoprecipitation assay, inferred by curator [GTRD, TRRUST]; PMID 11585920, 29087512, 27924024
- Myod1 (myogenic differentiation 1): inferred by curator [TRRUST]; PMID 29087512, 9029156, 23928680
- Nanos2 (nanos C2HC-type zinc finger 2): chromatin immunoprecipitation assay, inferred by curator [GTRD, TRRUST]; PMID 27924024, 29087512, 14662860
- Neurod1 (neurogenic differentiation 1): chromatin immunoprecipitation assay, inferred by curator [GTRD, TRRUST]; PMID 14752053, 29087512, 27924024
- Nos2 (nitric oxide synthase 2, inducible): chromatin immunoprecipitation assay, inferred by curator [GTRD, TRRUST]; PMID 27924024, 29087512, 14662860
- Npas2 (neuronal PAS domain protein 2): inferred by curator [TRRUST]; PMID 29087512, 14645221
- Npr1 (natriuretic peptide receptor 1): chromatin immunoprecipitation assay, inferred by curator [GTRD, TRRUST]; PMID 19487584, 24451378, 29087512, 27924024
- Nr0b2 (nuclear receptor subfamily 0, group B, member 2): chromatin immunoprecipitation assay, inferred by curator [GTRD, TRRUST]; PMID 18842595, 29087512, 27924024
- Nr1h4 (nuclear receptor subfamily 1, group H, member 4): chromatin immunoprecipitation assay, inferred by curator [GTRD, TRRUST]; PMID 18842595, 29087512, 27924024
- Pou5f1 (POU domain, class 5, transcription factor 1): chromatin immunoprecipitation assay, inferred by curator [GTRD, TRRUST]; PMID 23272250, 29087512, 27924024
- Pparg (peroxisome proliferator activated receptor gamma): inferred by curator [TRRUST]; PMID 29087512, 18710950
- Ptgs2 (prostaglandin-endoperoxide synthase 2): chromatin immunoprecipitation assay, inferred by curator [GTRD, TRRUST]; PMID 24287977, 21436263, 27924024, 29087512, 14976201
- Rarb (retinoic acid receptor, beta): chromatin immunoprecipitation assay, inferred by curator [GTRD, TRRUST]; PMID 29087512, 27924024, 20164929
- Rs1 (retinoschisis (X-linked, juvenile) 1 (human)): inferred by curator [TRRUST]; PMID 18927113, 29087512
- Scd1 (stearoyl-Coenzyme A desaturase 1): chromatin immunoprecipitation assay, inferred by curator [GTRD, TRRUST]; PMID 22279139, 29087512, 27924024
- Sgpp1 (sphingosine-1-phosphate phosphatase 1): chromatin immunoprecipitation assay, inferred by curator [GTRD, TRRUST]; PMID 29087512, 18410224, 27924024
- Smad3 (SMAD family member 3): chromatin immunoprecipitation assay, inferred by curator [GTRD, TRRUST]; PMID 27924024, 29087512, 16619037
- Socs3 (suppressor of cytokine signaling 3): chromatin immunoprecipitation assay, inferred by curator [GTRD, TRRUST]; PMID 27924024, 29087512, 18571793, 17947670
- Spp1 (secreted phosphoprotein 1): chromatin immunoprecipitation assay, inferred by curator [GTRD, TRRUST]; PMID 29087512, 18410224, 27924024
- Stat5a (signal transducer and activator of transcription 5A): chromatin immunoprecipitation assay, inferred by curator [GTRD, TRRUST]; PMID 21356387, 29087512, 27924024
- Tapbp (TAP binding protein): inferred by curator [TRRUST]; PMID 29087512, 20663889
- Tff2 (trefoil factor 2 (spasmolytic protein 1)): inferred by curator [TRRUST]; PMID 29087512, 19541923
- Tnfsf10 (tumor necrosis factor (ligand) superfamily, member 10): chromatin immunoprecipitation assay, inferred by curator [GTRD, TRRUST]; PMID 22415975, 29087512, 27924024
- Tnfsf13b (tumor necrosis factor (ligand) superfamily, member 13b): chromatin immunoprecipitation assay, inferred by curator [GTRD, TRRUST]; PMID 17869641, 29087512, 27924024
- Txnip (thioredoxin interacting protein): chromatin immunoprecipitation assay, inferred by curator [GTRD, TRRUST]; PMID 29087512, 19411249, 27924024
- Wnt4 (WNT family member 4): inferred by curator [TRRUST]; PMID 29087512, 15964998
